GOBP_LAMELLIPODIUM_ASSEMBLY
Homo sapiens, MSigDB 2026.2.Hs, GO biological process

lamellipodium assembly

Exact source: GO:0030032

Members (60):
PIK3CA MIR196A1 KIT FSCN1 FER SLIT2 NCKAP1 HSP90AA1 SPATA13 CDH13 BRK1 WAS CLRN1 ACTR3 PTPRO WHAMM TWF1 ABLIM2 SRGAP2 CARMIL2 MIR214 ARHGEF6 AVIL MSTN PLXNB3
ARFIP2 WASF2 ARHGEF4 PIK3R1 OCLN CCDC88A PLCE1 RHOD S1PR1 WNT1 CARMIL1 GOLPH3 ABI2 AKIRIN1 ARHGEF7 ABLIM1 DMTN PARVB CYFIP1 EPHA2 ARPC2 RAC2 ACTR2 ITGB1 SPEF1
HRG ABI3 CDC42 RAC1 ABLIM3 VCL AUTS2 P2RY12 CFL1 TWF2
